# Vasculitic neuropathy

Organism: Homo sapiens
Source: DisGeNET, all sources
Class: Disease or Syndrome

Score below 0.1, mostly text-mined (13):
- AIF1 (allograft inflammatory factor 1)
- SERPING1 (serpin family G member 1)
- IL6 (interleukin 6)
- MMP2 (matrix metallopeptidase 2)
- MMP9 (matrix metallopeptidase 9)
- MPO (myeloperoxidase)
- MT-CO2 (mitochondrially encoded cytochrome c oxidase II)
- PGF (placental growth factor)
- PRTN3 (proteinase 3)
- PTGS2 (prostaglandin-endoperoxide synthase 2)
- IGLJ3 (immunoglobulin lambda joining 3)
- ICOS (inducible T cell costimulator)
- MTCO2P12 (MT-CO2 pseudogene 12)

UMLS: C1960443
